tcf21
Homo sapiens, Harmonizome dataset GeneRIF Biological Term Annotations

transcription factor 21. TCF21 encodes a transcription factor of the basic helix-loop-helix family. The TCF21 product is mesoderm specific, and expressed in embryonic epicardium, mesenchyme-derived tissues of lung, gut, gonad, and both mesenchymal and glomerular epithelial cells in the kidney. Two transcript variants encoding the same protein have been found for this gene. [provided by RefSeq, Jul 2008] (NCBI Entrez Gene Database, 6943)

Set type: biological term
Association: gene-biological term associations from literature-supported statements describing functions of genes
Measurement: association by literature curation

Genes (7):
GADD45A, TARID, TDG, MIR224, PDGFRB, TCF21, WT1
